Organism: Homo sapiens
Source: HGNC gene groups

Members (7):
ERCC1, ERCC2, ERCC3, ERCC4, ERCC5, ERCC6, ERCC8

Gene group: ERCC excision repair associated (ERCC)
Identifier: HGNC group 1268
Parent terms: subgroup of Nucleotide excision repair
